detection of chemical stimulus involved in sensory perception of taste
Homo sapiens, Harmonizome dataset GO Biological Process Annotations

The series of events involved in the perception of taste in which a gustatory chemical stimulus is received and converted into a molecular signal. (Gene Ontology, GO_0050912)

Link: http://amigo.geneontology.org/amigo/term/GO:0050912
Set type: biological process
Association: gene-biological process associations from curated gene annotations
Measurement: association by literature curation

Genes (45):
OR2A2, TAS2R14, TAS2R60, OR2A4, GNAT2, TAS2R40, CST1, TAS1R3, TAS2R41, TAS2R39, FFAR4, TAS2R38, GNAT3, TAS2R9, TAS1R2, TAS2R31, RTP3, OR2A25, TAS2R30, CST2, GNAT1, PIGR, TAS2R4, TAS2R13, PIP,
TAS2R8, CA6, TAS2R46, RTP4, OR1N1, TAS2R50, PKD2L1, TAS2R1, TAS2R19, TAS2R43, TAS2R5, TAS2R10, TAS2R16, TAS2R3, CST4, LPO, AZGP1, PKD1L3, TAS1R1, TAS2R7
